Transcription factor: ZNF221 (zinc finger protein 221)
Species: Homo sapiens
Database: ChEA3 tissue library, lymphatic
Content: genes co-expressed with the factor in samples of this tissue

Co-expressed genes (300):
ZNF268, ZNF790, SRFBP1, RP11-449H3.3, CRPPA, SLC28A2, UQCRHL, CYP20A1, AC016712.1, HSP90AB7P, ZKSCAN3, SEC22A, PPP5D1P, DDX52, NME6, MRPS17P1, CACNG8, VTI1A, C17orf75, TMEM78, C9orf85, LRRC57, MTFMT, RFT1, ZNF674,
MARCKSL1P2, RP11-365F18.3, GPR82, FBXO22, CA6, ZNF620, RP11-44D5.1, ODCP, RP11-804M7.1, YWHAQP5, RP11-503N18.5, MS4A10, PRR19, PAAF1, KIN, ZNF568, AC005281.1, OR7E94P, MEIOC, MKRN9P, RPL29P25, ECD, PHAX, GUSBP5, RP5-859M6.1,
SPRTN, FBXL2, RP1-34L19.1, PLA2G2C, RP11-809N15.3, ZNF726, AC012454.4, LDHBP1, RP11-586D19.1, FOXL2NB, PRR23C, DENND2C, RP11-77H9.1, EXOG, ZNF234, RP11-624J6.2, HMGN2P4, POLR1G, CYP4F8, TCEANC2, TMSB4Y, ZNF527, SANBR, CDC42P5, TVP23C,
FBXO36, PRLHR, PDE12, CENPL, RPS20P22, HMGB1P8, GAPDHP61, RRP8, RP13-93L13.2, RP11-307A17.2, NDE1P2, TMEM68, RAD51B, INIP, CFAP97D1, SPC25, PLA2G4D, CTD-2542C24.2, RPS6P20, ZUP1, RP11-270M14.1, RP11-49K24.6, DNAAF10, ZCCHC4, ZNF501,
OR13I1P, TMEM130, ZNF396, TRUB2, NOS1, ZNF619, ZBTB3, AFG2A, EFCAB5, AC010886.2, MTND1P10, RP11-209M4.1, ZNF578, SVOP, GMEB1, PCDHA9, PDE6A, SLC24A2, TRAPPC11, LYRM7, HAP1, GNAI3, VMA21, C2orf68, P2RX5-TAX1BP3,
TCEA1P2, IAPP, EEF1GP3, MAGOHB, CEACAM22P, MINAR2, BNIP3P28, RP11-294O2.1, RP11-566K19.12, CD300LD, XXBAC-BCX105G6.12, RP11-231P20.2, TYW5, ZNF669, PSMD10P2, AC074019.2, KCNA7, BEND2, NME9, TMPRSS11BNL, SRBD1, POLH, ZNF227, MTBP, PSMD11,
RP11-310N16.1, ARHGAP42P4, RP11-346I3.2, ISY1, KIF6, SAG, RP11-597G23.1, SKA1, RNF121, ANKRD62, L2HGDH, ZNF346, TMEM40, CCDC158, AC008686.1, ZNF526, ZNF114, TBCCD1, RP11-722G7.1, KRTAP9-6, GPATCH2, DSTNP2, CTC-479C5.12, RPS6KA5, AC063976.7,
RP11-473P24.2, RP11-339B9.1, DIRAS2, ZDHHC24, UBXN2A, RP11-382D8.5, LRTOMT, EIF4E, AL354828.1, CDC42P6, CFAP107, CRIPTO3, NDUFA9, TRIM59, AQR, AQP6, AC096949.1, ZNF484, NPAP1P3, STAG3L2, SLC19A4P, TERB1, PPIAL4G, ZNF567, TMEM192,
ACTR8, CPSF2, GIN1, ALG11, ZNF880, C12orf43, CHAF1B, DDX50P1, PCDHGA8, RP11-454F8.2, LCA5L, KCNN1, PABPC1P11, SUV39H2, ERGIC2, EIF3EP2, ZNF714, LRRD1, PMCHL1, NEMF, SLC6A20, METTL2B, IZUMO1, UEVLD, ZNF16,
RP11-582E3.4, CTD-2651B20.4, XKR9, SLC25A21, AC073065.3, TSPAN31, MED15P9, KRABD5, RSPH9, IZUMO2, POLR3K, IRAK2, MGC2752, RIPPLY3, GPALPP1, ZNF546, EIF2S2P4, DRAXIN, HMGB1P39, FRRS1L, ACTG1P21, VDAC1P11, BNIP3P37, GALNT4, RP11-290L7.5,
AC110926.4, SLC3A1, LARS2, ZNF543, TBK1, CFAP418, RPL3P6, KAT7, HARBI1, BBS12, LINC02210, AIPL1, RNF34, RP11-229P13.2, AP5S1, ADAM1B, AL365202.1, ADAM17, PCDHA10, MSANTD4, CRYBB2P1, AUNIP, CLEC3A, SNTN, TSSC2,
ZFP64, YWHABP2, NME7, AGBL4, ZNF660, HYPK, POC1B, DCLRE1C, DMC1, RP11-364B6.2, RHBG, POMK, SNIP1, TIGAR, POU5F1B, KLC3, GSTT4, CRX, COMMD2, BRD7P2, CACYBPP2, ZNF492, FLJ42102, SPINK9, RNASEH1
